Curated Gene Ontology annotations of one organism
Evidence codes: ISS sequence or structural similarity

host cell cytoplasm (cellular component, GO:0030430)
- Q89251 (Genome polyprotein): located in, ISS

Organism: Watermelon mosaic virus 2 (isolate Tonga)
